GO term: myelin sheath abaxonal region
Species: Rattus norvegicus
Database: Gene Ontology annotations
Description: The region of the myelin sheath furthest from the axon.
Identifier: GO:0035748
Parent terms: is a cellular anatomical structure; part of myelin sheath
Aspect: cellular component
Evidence codes: IDA direct assay; ISO sequence orthology

Genes annotated directly (3):
- Sirt2 (sirtuin 2): located in, IDA PMID:17344398
- Cnp (2',3'-cyclic nucleotide 3' phosphodiesterase): located in, IDA PMID:16051705
- Myoc (myocilin): located in, IDA PMID:12838505

Genes annotated directly: located in, ISO (6):
- Exoc4 (exocyst complex component 4)
- Dlg1 (discs large MAGUK scaffold protein 1)
- Prkcz (protein kinase C, zeta)
- Llgl1 (LLGL scribble cell polarity complex component 1)
- Itgb1 (integrin subunit beta 1)
- Scrib (scribble planar cell polarity protein)
